Set: Cancer Stem cell:Breast
Species: Homo sapiens
Database: Enrichr library CellMarker Augmented 2021
Set type: marker genes of a cell type
Resource: http://biocc.hrbmu.edu.cn/CellMarker/

Genes (23):
ALDH1A1 ALDH1A3 CD24 CD34 CD44 EPCAM FLOT2 FUT4 GLI1 ITGA6 KDM1A KIT LGR5 MME NANOG NECTIN4 NES POU5F1 PROCR PROM1 SOX2 TP63 VEGFA
